Organism: Homo sapiens
Source: DSigDB
Evidence: PubChem bioassay activity

Targets (2):
- ESR1 (estrogen receptor 1): Potency 2.3087 uM; Potency 36.2726 uM; Ratio Potency (uM) 55.9838 uM
- NFE2L2 (NFE2 like bZIP transcription factor 2): Ratio Potency (uM) 11.296 uM

Compound: fumaric acid
